Erythroblasts in Muscle
Homo sapiens, Enrichr library Descartes Cell Types and Tissue 2021

Set type: marker genes of a cell type
Resource: https://descartes.brotmanbaty.org/bbi/human-gene-expression-during-development/

Genes (191):
CAT, HBG1, GLRX5, ALAD, NUDT12, TSPAN7, RNF26, GUSBP5, SPA17, ZNF101, MIR144, ACSS1, CDK2, LIPG, DECR2, UBBP4, FAM186A, UROS, HMGB1P3, TMEM143, SPHAR, HBA1, BLVRB, ABCB6, GALNT13,
RPS20P14, FTCD, TFRC, C16orf95, HAGH, HASPIN, TLCD4, SMC1B, DPF3, HTRA2, P2RX5-TAX1BP3, SLC25A37, HSD17B1, ERI2, ICAM4, DCTN3, GEMIN2, ZNF665, FECH, FAM117A, ZNF599, TLCD3B, USP51, SLC30A10, PIGQ,
APC2, PRDX2, CENPQ, CASKIN1, LONRF3, RNU6-125P, ELMO3, ZNF446, TRIM10, EIF2AK1, ATG2A, MICAL2, SRSF8, SLC7A5, PEX39, PNMT, PIGH, MIMT1, TMEM14C, HBG2, H2AC20, EXOSC5, RHAG, GALNT6, CDCA8,
ADD2, MTRNR2L12, SLC2A14, PCDHB15, CISD2, UBE2Q2P1, SLC12A4, ITIH2, SLC43A1, DRP2, PPL, PPME1, RIPOR3, GUCD1, XK, AMIGO2, GCC1, HEMGN, RIBC2, RUNDC3A, MT1H, NAP1L5, LINC00907, ANK1, AHSP,
SELENBP1, ATG14, RAB26, XG, INTS13, HMMR, TROAP, ATG4D, E2F4, EPB42, PABPC1P3, ALMS1-IT1, HCG27, RFESD, RPL37P2, ABCC13, FMC1, ZMAT2, WDR76, FBXO48, KEL, MYBL2, ALAS2, XPO7, SLC38A5,
GYPB, ZNF354A, TRAK2, MT1G, HMBS, SLC4A1, C1orf35, SLC6A8, BST1, POMGNT2, SCARNA9, CDKN3, AK7, CCDC81, NCEH1, TAF6L, PYCR3, BNIP3, FCSK, MIMS2, VWCE, C6orf52, SPTA1, IFI27L1, RBM38,
GYPE, TARS2, ST6GALNAC4, DCP1B, DPM2, HBZ, FLACC1, SLC14A1, SCRT1, FGA, ZNF414, TOMM5, DMTN, HBB, DHRS13, DET1, CROCCP2, SLC25A21, TMCC2, H4C11, IQCE, H2AC14, ABCB10, GCLM, GYPA,
HBM, RNF139-DT, IL40, TSSK6, CDH10, HBA2, FAM178B, RHD, RAP1GAP, ESPN, EIF5AP2, ZKSCAN8, CIDECP1, ERMAP, ACSL6, SLC2A1
